# DAXX

Organism: Homo sapiens
Source: miEAA, miRTarBase mature

microRNAs (2):
hsa-miR-21-5p, hsa-miR-222-3p
